Organism: Homo sapiens
Source: miEAA, miRBase Seed family mature

microRNAs (1):
- hsa-miR-4330

microRNA set: CUCAGAU
